Organism: Rattus norvegicus
Source: Alliance of Genome Resources disease annotations
Evidence codes: IEA electronic annotation

Associated genes (1):
- Clcn4 (Cl-/H+ antiporter 4): implicated via orthology, IEA based on CLCN4 (Hsa)

Disease: Raynaud-Claes syndrome
A syndromic X-linked intellectual disability characterized by borderline to severe intellectual disability, impaired language development, and variable additional features including; behavioral problems, psychiatric disorders, seizures, progressive ataxia, brain abnormalities, and facial dysmorphisms that has material basis in heterozygous or hemizygous mutation in the CLCN4 gene on chromosome Xp22.2.
Identifier: DOID:0112060
Synonyms: CLCN4-RELATED CONDITION; CLCN4-RELATED DISORDER; CLCN4-RELATED X-LINKED INTELLECTUAL DISABILITY SYNDROME; INTELLECTUAL DISABILITY, X-LINKED 49; mental retardation, X-linked 15; mental retardation, X-linked 49
Parent terms: is a syndromic X-linked intellectual disability; is a X-linked dominant disease
